Organism: Homo sapiens
Source: Probes & Drugs

Targets (6):
- AHK4: biochemical pActivity 5.96
- RECQL (RecQ like helicase): biochemical pActivity 5.55
- NUDT1 (nudix hydrolase 1): biochemical pActivity 4.76
- TSHR (thyroid stimulating hormone receptor): biochemical pActivity 4.7
- AHK3: biochemical pActivity 6.16
- LEF: biochemical pActivity 4.9

Compound: zeatin
